DrugBank Drug Targets
Organism: Homo sapiens
Source: Harmonizome
Sets of proteins targeted by drugs by manual literature curation

## 5-(4-Morpholin-4-Yl-Phenylsulfanyl)-2,4-Quinazolinediamine
Genes: DHFR2

## Flunisolide
A cyclic ketal that has formula C24H31FO6. (Chemical Entities of Biological Interest Ontology, CHEBI_5106)
Genes: CYP3A4, NR3C1, SERPINA6

## 3,6-Dihydroxy-Xanthene-9-Propionic Acid
Genes: GSR

## 1-(2-Methoxy-Ethoxy)-2-{2-[2-(2-Methoxy-Ethoxy]-Ethoxy}-Ethane
Genes: PFN2

## TC-5619
Genes: CHRFAM7A

## Papaverine
A benzylisoquinoline alkaloid that is isoquinoline substituted by methoxy groups at positions 6 and 7 and a 3,4-dimethoxybenzyl group at position 1. It has been isolated from Papaver somniferum. (Chemical Entities of Biological Interest Ontology, CHEBI_28241)
Genes: PDE10A, PDE4B

## Rolicyclidine
Pyrrolidine in which the hydrogen attached to the nitrogen is substituted by a 1-phenylcyclohex-1-yl group. (Chemical Entities of Biological Interest Ontology, CHEBI_60805)
Genes: DRD2, GRIN3A

## CBZ-LEU-LEU-TYR-CH2F
Genes: CAPN1

## 12-Bromododecanoic Acid
A bromo fatty acid consisting of lauric acid having a single bromo-substituent at the 12-position. (Chemical Entities of Biological Interest Ontology, CHEBI_49519)
Genes: PAEP

## Hexane-1,6-Diol
A diol that is hexane substituted by hydroxy groups at positions 1 and 6. (Chemical Entities of Biological Interest Ontology, CHEBI_43078)
Genes: HRAS, NR3C1, PLA2G1B

## Dapiprazole
Genes: ADRA1A, ADRA1B, ADRA1D

## Migalastat
Genes: GLA

## Flufenamic Acid
Genes: AKR1C3, AR, PTGS1, PTGS2, SLC22A6, TTR

## DN-101
Genes: CDA

## Fluocinolone Acetonide
A fluorinated steroid that is flunisolide in which the hydrogen at position 9 is replaced by fluorine. A corticosteroid with glucocorticoid activity, it is used (both as the anhydrous form and as the dihydrate) in creams, gels and ointments for the treatment of various skin disorders. (Chemical Entities of Biological Interest Ontology, CHEBI_31623)
Genes: NR3C1, PLA2G4A, SERPINA6

## Alfacalcidol
Genes: CYP27B1, GC, VDR

## GEM-231
Genes: PRKAR1A, PRKAR2A

## RU82209
Genes: SRC

## HYDROXYFASUDIL
Genes: PKIA, PRKACA, ROCK1

## Cysteamine
Genes: MPO, NPY2R, SST

## Altropane
Genes: SLC6A3

## 2-[3,4-Dihydroxy-2-Hydroxymethyl-5-(2-Hydroxy-Nonyl)-Tetrahydro-Furan-2-Yloxy]-6-Hydroxymethyl-Tetra Hydro-Pyran-3,4,5-Triol
Genes: SERPINA1

## 1-(4-thiophen-2-ylphenyl)methanamine
Genes: LTA4H

## Alfimeprase
Genes: FGA, FGB

## XEN2174
Genes: SLC6A2

## Idursulfase
Genes: PLIN3

## GTI 2040
Genes: RRM2

## I-5
Genes: GSK3B

## Ghavamiol
Genes: MAN2A1

## 1,3-Propandiol
Genes: ARF1

